mmu-miR-721
Mus musculus, DIANA-TarBase v9

Targets supported by HITS-CLIP (15):
Smad7, Lats1, Zbtb39, Ago2, Smarcd2, Parp3, Zfp800, Suz12, Tbc1d10c, Plpbp, Sub1, Hdac7, Kidins220, Tgfbr1, Fam107b
